Disease: Vici syndrome
Species: Mus musculus
Database: Alliance of Genome Resources disease annotations
Description: A syndrome characterized by callosal agenesis, cataracts, cardiomyopathy, combined immunodeficiency and hypopigmentation. It has material basis in mutation in the EPG5 gene on chromosome 18q12.3.
Identifier: DOID:0060356
Synonyms: absent corpus callosum, cataract immunodeficiency; EPG5-RELATED CONDITION; immunodeficiency with cleft lip/palate, cataract, hypopigmentation, and absent corpus callosum; VICIS
Parent terms: is a autosomal recessive disease; is a syndrome; is a cataract; is a Agenesis of Corpus Callosum
Evidence codes: IEA electronic annotation

Associated genes (1):
- Epg5 (ectopic P-granules 5 autophagy tethering factor): implicated via orthology, IEA based on EPG5 (Hsa), Epg5 (Dme), epg5 (Dre)
